# GO0070552 brisc complex

Organism: Mus musculus
Source: miEAA, miRWalk GO mature

microRNAs (2):
mmu-let-7b-5p, mmu-miR-301b-3p
